MP:0003352 increased circulating renin level
Mus musculus, Enrichr library MGI Mammalian Phenotype 2017

Set type: genes associated with a phenotype

Genes (17):
Ace, Agt, Agtr1a, Cyp11b1, Eln, Gja5, Myh11, Ncf1, Nr3c2, Slc12a1, Slc4a4, Tgfb1, Vamp8, Vav2, Vav3, Vdr, Wnk4
